SILMITASERTIB
Homo sapiens, DGIdb

Targets (6):
- YES1 (YES proto-oncogene 1, Src family tyrosine kinase): DTC
- HIPK3 (homeodomain interacting protein kinase 3): inhibitor; GuideToPharmacology
- PIM1 (Pim-1 proto-oncogene, serine/threonine kinase): inhibitor; GuideToPharmacology
- DAPK3 (death associated protein kinase 3): inhibitor; GuideToPharmacology
- CSNK2A2 (casein kinase 2 alpha 2): inhibitor; GuideToPharmacology
- CSNK2A1 (casein kinase 2 alpha 1): inhibitor; ChEMBL, DTC, GuideToPharmacology, TTD, TdgClinicalTrial
